COLO 792
Homo sapiens, Harmonizome dataset Klijn et al., Nat. Biotechnol., 2015 Cell Line Gene Expression Profiles

disease: malignant melanoma (Cell Line Ontology, CLO_0002560)

Set type: cell line
Association: gene-cell line associations by differential expression of gene across cell lines
Measurement: gene expression by RNA-seq

High expression (1117):
CHCHD6, SLC16A8, LOC100130357, DMKN, BEST1, TEKTIP1, SHC4, PNPLA3, VPS33B, SLC18B1, WDFY1, GSN, ZFYVE26, TRIM2, KCTD7, FOXN2, TRUB2, CABLES1, HELZ, NAGLU, TRAK2, CYP27A1, SNX30, RETREG3, HMG20B,
MAFF, DNAJA4, PLEKHH1, SCARB1, ABCB8, URM1, MAP3K3, AIF1L, SH3BP4, MFSD12, CERT1, TTC16, PLA2G6, CCDC43, DUSP3, UAP1L1, LINC00482, F2R, RTTN, DET1, TANGO2, NAPEPLD, SLC27A4, RIPK1, POLK,
UCK1, MRPS25, ANXA5, GMPR, PSAP, IFT81, MECP2, TBC1D7, TBC1D14, PACSIN2, LOC100129931, GAPDHS, TBC1D16, PRRT1, LIMS2, IL12RB2, GNPDA1, CAPN3, ENTPD6, AGPAT1, KAT2B, DUSP10, MLX, TFAP2A, SYNM,
CERK, VAT1, CNP, STAM, CITED1, NR2C2, TCTA, RAB3IL1, TPCN2, MLXIP, CLCN7, ATP7A, FBXO7, TMUB2, PIR, RASSF3, HEXA, TMEM268, PLEKHB2, PIR-FIGF, HPS5, TAOK1, FASTK, PHACTR1, NUDT3,
SEPTIN4, ZNF106, GJC1, FAM13B, PSMC3IP, NT5DC3, MBP, SLC11A2, GCNT2, M6PR, TRIB2, NSG1, SLC24A5, C5orf22, RAB5B, NACC2, MTMR9LP, PPT2-EGFL8, SLX9, IGSF3, SH3BP5, NUFIP2, STXBP1, RAB38, PRKCD,
SPRING1, CYP2U1, BTBD1, LOC728715, MYO9B, TTC23, SORBS1, LYST, SLC31A2, CREBL2, SEMA6A, SIRT5, ASAH1, ST3GAL4, EGFL8, SETD9, PLEKHO2, GRN, UBL3, GPAT4, MGC16275, GORASP1, RETREG2, DMXL1, PLXND1,
TIMP2, MYO5A, COMMD4, SLC37A3, NNT, MOB3B, RPUSD3, VPS26C, NMT1, WDR81, ALMS1P1, SLC23A3, ZNF79, GLB1L, CDK2, UBAP1L, PLXNC1, POLG, AP1S2, SMIM29, RGS12, PIP4K2A, NHEJ1, C19orf12, AHCYL2,
ZKSCAN3, MIR3911, PEPD, RENBP, PTGR3, DSTYK, CDK5R1, PGBD1, ALAD, R3HCC1L, STAB2, SKIC8, NEK6, PMEL, ARPIN-AP3S2, SLC5A4, HACD1, PPT2, ARHGEF11, ATP2A2, SLC16A6, FAM167B, LIMD1, TMEM184B, TMEM220,
TMCC2, PKD2L2, CHADL, TNFRSF14, NQO2, PYCARD, B3GLCT, USP54, TRIM32, NGRN, PYCARD-AS1, PPP1R3B, EYA3, MRPL35, HLA-F-AS1, AP3S2, SERPINF1, RAB5C, TTC23L, YWHAH, DIP2B, TGFBRAP1, PHF1, MLANA, LIMD1-AS1,
RPS6KA5, TNRC6B, HMG20A, NCKAP5L, FNIP2, BTG1, GNPTAB, NAV2, BTN2A3P, FBXW2, HTATSF1P2, PTAR1, SLC31A1, TSPAN10, MGC27345, STKLD1, NCK2, FMNL2, TPP1, E2F3, SS18L1, GPR180, KCNJ13, SIRPA, SOCS6,
GPR19, TYRO3, GPNMB, CRTAP, BAMBI, SMIM13, ADIPOR2, PFKM, PLA2G4C, DIP2C, FMN1, ABL2, ZBTB34, GABBR1, TMTC2, TAF6, FLCN, LRGUK, BBS5, SORT1, TMEM229B, USF2, FAM219B, VEGFB, PRKD3,
GANC, GOLGA1, MSI2, OSBPL1A, JARID2, PRMT2, HBS1L, HLA-L, LONP2, PARD6G, ALDH8A1, ABL1, SLC7A5P1, ANKRD28, HPS1, CTNNB1, TMEM64, LHFPL2, FRMD8, CNPY4, PLXNB3, ATP1A1-AS1, PARVB, GPR137B, C1orf216,
MAPKBP1, SNX1, TOM1, MYO10, CA14, PYGB, OTUD7B, COQ4, THEM4, CDS2, ZKSCAN4, PIGH, BAHCC1, PROS1, NNT-AS1, CRTC3, TRPV4, TMEM185A, ACO2, USP32, CD63, MFGE8, HPS4, SLC35A5, ALG12,
PINX1, SNORD1C, NPIPB3, ZSCAN21, TMEM101, LOC100507547, TUBB4A, IL11RA, LINC01004, SLC26A6, TPT1-AS1, ZCCHC9, ARHGEF39, ORAI1, GAS2L3, SEC22C, CDYL, KMT2E, PPM1K, STAT5A, ANKS1A, ZFYVE1, ARPC1B, SGK3, BFAR,
LONRF1, PRKAR1A, PHC1, CSNK1G1, ARMH4, DHRS11, GDF15, GLCE, MITF, ABHD14A-ACY1, MGAT5, ATP1A1, XYLB, MAP3K11, PTPRM, JMJD6, LDLRAD3, MOB1B, MIMS2, SH3PXD2B, FAM161A, ZKSCAN1, PSMB7, C8orf44-SGK3, SYTL2,
DUSP19, ASIC3, IL17RC, FANCI, RNF8, ACY1, ST3GAL5, LDB3, SEC14L1P1, DHX8, CTSD, PIGY, LINC00673, RAI1, MCC, PMP22, HS1BP3, MYEF2, TAB3, SNX11, SP2, GGA1, LGALS3, SLC35G1, ATF7,
DBF4B, PLXNA1, SLC35B4, BPHL, SYNGR1, ZFYVE27, ATOH8, BTN2A2, UBE2Z, MCUR1, LOC728743, ABR, STRADA, SLC6A8, BAG6, ZFYVE16, OPN1SW, MEGF9, MSL1, MGME1, STOM, HACL2, PTPN23, APOE, HEXA-AS1,
METTL23, TFAP2E, ZFP91, PLOD3, PPP1R21, BOC, DERA, TLNRD1, CCDC107, MELTF-AS1, NLK, CTSA, PTPDC1, UGCG, KATNIP, INPP4B, SERINC5, ENOSF1, MIR4685, NR4A3, NRP2, CPPED1, TMEM87A, ST6GALNAC2, CEMP1,
SMS, LOC100652999, ST20-AS1, FYCO1, MXI1, FAM86DP, NEMP1, FNIP1, AMDHD2, AEN, TDRD7, MELTF, OLFML2A, RNF125, ILRUN, PDK2, HHAT, ITPKB, TYMS, BDH2, ZBTB43, TBC1D9, LOC284837, SMG1P2, ZNF621,
AFG2A, BTN3A1, FEM1B, ACCS, CRACD, ACP5, TOR2A, DLL3, CYTH3, KANSL3, LOC100128288, TEX2, ENOX2, TXN2, SLC25A16, LOC100130157, HADHB, SSH1, C6orf89, BPTF, MYLIP, LOC100506469, MCOLN1, ZNF438, FAM81A,
ZBED3-AS1, GREB1, DPY19L2P2, TKT, ZNF704, ATP11A, ETV5, PLEKHH2, AP5B1, STAG3L3, POLDIP3, LOC100129034, CHPT1, RHOQ, UNK, CMTR1, CDK2AP1, GASK1B, PTTG1IP, GNS, ZNF24, ANP32A-IT1, CIT, ABHD6, DNM1P35,
ADARB1, TCN2, ATF6B, ECM1, SLC4A2, SPRED1, LATS2, DTWD2, POLR3H, PHLDA1, ZMAT3, ENTPD1, C12orf76, DDX12P, TKTL1, UBXN2A, B3GNT7, ULK3, DTNBP1, LOC339666, MESD, GATB, C21orf91, LOC729603, PPFIBP2,
KIF13A, DNAJC9-AS1, ABCA5, MED24, EEIG1, INCENP, SAPCD1, CHCHD3, SLC1A4, PLCD4, MIR635, LOC100506472, MICAL3, TTL, MFAP3L, TEX264, PMS2P9, LOC283335, C3orf62, BRIP1, BACE2, FNTB, SNX8, SPAG9, RABL2B,
POLR1HASP, ALG14, RSAD1, CNPPD1, STX3, SNHG16, AMZ2P1, ACACB, PRC1, BMP2K, SDCBP, TM7SF3, ACSS1, LINS1, CTSZ, PAG1, BTBD9, UBA6-DT, SEC11A, SSH2, PIP4K2B, SLC25A25, UBAC1, RETSAT, LYPD1,
ARHGAP21, SLC2A11, SLC24A1, DVL3, LOC283588, FARP2, MRPL44, GBA2, PKD1L1, NEU3, TAB1, ZBTB9, RNF144A, ATAD1, RTCB, GTF3C5, ENDOD1, KCTD2, GPR39, ZNF76, TSPO, ABCC11, CRYGS, AAGAB, NUDT4,
ZSCAN26, CLDN15, KLF11, PLEKHA5, RAB27A, MAP4, FAXDC2, VMA12, PRR14L, KCTD20, CTNS, PSMD6-AS2, PGM1, MPZ, REV3L, BCL2L13, TSPAN12, DCAF7, AOC2, ZFAND3, RHOBTB1, SNRPGP15, LINC01011, TIGAR, CHURC1-FNTB,
GPR107, MSH5-SAPCD1, TTLL4, NFE2L1, TTC39A, PRORSD1P, CD22, DDB2, SNORD1A, CREB3L2, TTLL1, APPBP2, POMT2, ATP6V1G1, CPQ, FLOT1, GLMP, CFL1P1, LOC100507487, LINC00963, AGBL2, ARSA, TSPAN14, LYRM9, LDLRAP1,
WDR91, RPL23AP82, CSNK1E, BRI3, ZKSCAN5, MTFR1L, TRIB1, MIR1178, BRCA1, UTP20, TYMSOS, KCP, FDXR, TRIM37, CFAP53, LOC100506679, KMT2D, ETS1, SETDB2, DEPDC5, PEAK1, NFKB1, GYG2, EFCAB5, MIR4639,
LMTK1, TMC3, INPP5F, COPS7A, RAB7A, TTYH3, TTC3, KCNAB2, CRELD1, EXOC7, ZNF697, BCAP29, PPIL1, NCOR2, INTS6L, DPH3P1, CROCC, TRIM4, PHF19, CDK5RAP2, BBS4, NME2, PFKFB4, STRIP2, CAB39L,
PTCHD3P1, TSPAN4, BIN3, GAB1, SCAND2P, SDC3, LYSET, LOC90784, SNF8, PDXP, MED15, LRRN4CL, NEU1, DHX16, CKMT2, FLJ42351, ZNF654, WSB1, CD83, MSH5, B4GALT6, LOC100128077, MTMR10, GALNT11, BLOC1S5,
ENDOV, NIBAN1, CKMT2-AS1, STAT2, CLN6, STARD7, CTSB, CELF6, NOTCH1, GPR161, LOC389831, OPHN1, VPS41, MREG, MRPL27, ABCD1, AMOT, PIN4P1, CFAP157, DAG1, PPP6R2, AP3M2, ACAD10, SPRYD4, VPS18,
ATP6V1B2, ZNF137P, DPP7, PRC1-AS1, ZFP91-CNTF, OSGEPL1, ST20, FRS3, ADCY9, OSGIN1, SPATA25, RHBDD3, C15orf40, FTH1, DNAAF9, HSD17B1, IGF1R, LOC646903, SAT2, KAZN, GHDC, PTPRJ, TIMM10B, NARS2, P2RX4,
PIGW, GALM, SERPINE2, C21orf91-OT1, WRNIP1, MIR4723, KRABD2, VGLL4, HEMK1, CA5BP1, AEBP1, ATAT1, FAHD2A, GAL3ST4, RCN2, TRIOBP, IGSF8, RAD51D, BTD, SRPK2, CHKB-CPT1B, SMUG1, BAIAP2, TCEANC2, BECN1,
GATAD1, SYCP3, DENND2B, FMO4, LOC389247, NOL12, TMEM144, LINC01134, SH2B1, MAPK8IP2, SLC35B3, LOC100506458, CCDC154, TECPR1, MICA, ZNF114, LIMD2, TBC1D2B, TRIM6-TRIM34, LOC642236, LOC256880, CGGBP1, GPRC5B, CHKB, PSME3,
IL1RAP, FAM53B, HSPBAP1, FBXO10, SYNJ1, S100A1, KIN, APOBEC3D, CTSF, ZNF589, RRAGD, MID1, KCTD15, MIMS1, RBM18, ZNF367, NINL, ADAM11, PHF7, GPR155, LRCH3, FARP1, PIKFYVE, TRAK1, DTX2P1-UPK3BP1-PMS2P11,
TRIP4, SEPTIN9, SNRK, UNC45A, WASL, ERBB3, TAF6L, MRPL16, RAP2B, TMEM94, GPAT3, GSTK1, SETD4, AIFM2, ACVR1, TTYH2, NEDD9, ZSCAN9, SAT1, SLC39A6, RGS9BP, NES, PIM3, ARRB1, MACIR,
SLC27A3, CC2D1B, ABCF1, RASSF2, TRIM38, STX7, SNHG28, RIC8B, MPHOSPH9, GNA13, VEZF1, BLTP3A, IKZF4, KIF3C, TNRC6C, LOC100653247, ZSCAN22, ARHGEF3, MINDY3, PDK3, CYBRD1, LOC646778, RNF185, ANKRD9, ARHGAP42,
CDC26, ARL8B, POLR3G, TNPO1, MBOAT1, TCAIM, ARL6IP5, ENTPD1-AS1, ARPIN, CERS1, ARR3, GRAMD4, TSPAN3, TRAF4, KLHL21, LINC01000, DPM2, TNFRSF10B, ATRN, LRSAM1, ARNT2, ARHGDIA, RPS10-NUDT3, ACSL3, CISD3,
SRRD, MTMR4, SMG1P3, PILRB, DNAL4, MCAM, ALDH1B1, TMEM192, ATXN7, CPT1B, PGF, AKAP19, RING1, LRRC58, DYRK1A, INO80D, RDH12, SLC25A23, ARHGEF7, OTUD3, ZNF652, NUP214, C9orf43, TGFBR1, FTH1P3,
ARMC9, SLC38A12, FRMD5, GDPD5, ACSBG1, SWT1, MTNAP1, WIPI1, TGDS, SGSH, TRIM27, CLCN3, APH1B, LOC100133039, MAN2C1, FAH, ANKRD50, THBS4, TRIM34, STAT6, INTS9, ANKRD40, ZNF641, KLF6, PDE6G,
IFFO1, ALDH9A1, PLCD1, ZC3H7A, TAF8, MARVELD1, MTERF1, DUSP14, PRPSAP1, LOC100129550, VEPH1, OXNAD1, NAPG, HEXIM2, TMEM266, TACR2, AASDH, LOC100507577, SYNRG, ACBD5, H2AZ1, RPS19BP1, BAX, WDR31, ELMOD2,
NEIL2, FAHD2CP, TMEM140, TUBG1, NCS1, ZC3H10, PLEKHA4, ZNF768, DYNLL2, RAPGEF1, CYB5R5, NAGK, CBR3, TAS2R19, LOC100130705, FRMD4A, GOSR2, ENTPD4, SHROOM2, RPS27L, MAP3K1, PRR7-AS1, SUOX, SLC25A13, HERC2P10,
AMDHD1, LRRC28, MEX3C, DVL2, MIR616, VANGL2, GLIPR1L1, SLC16A4, TBC1D10A, PTDSS2, MCIDAS, FAM168B, TANC1, EPG5, CYB5R3, KLHDC10, ITGA9, IVNS1ABP, LYSMD4, CRIPAK, ARPC1A, ZNF449, VLDLR, RPP25, CLDN12,
TMEM60, ACVR2B, SLC25A30, PTPRG-AS1, ZNF638-IT1, C6orf62, NT5C, SLC49A4, RAB6B, KREMEN1, MBD6, PNCK, BORCS5, POPDC2, SNORD94, EFR3B, ORAI3, MIR4737, MIR3934, CLASP1, GPX1, PRRC2A, DNAH2, FGD4, PAQR3,
SUMF1, EDEM3, ZNF805, ACOT13, HNRNPA3, TRIM6, RRN3P3, SPIRE1, STARD3, PHB1, ABCC5, ZACN, STARD5, CBR1, JOSD1, ZSWIM8, SLC25A4

Low expression (482):
RBM41, RAB10, DFFA, OLA1, DHCR7, TMCO1, NAE1, PGD, TATDN1, VEGFA, PAF1, LINC00630, UFL1, MBIP, USP10, ZNF780B, MAFG-AS1, MMACHC, UBE2J1, EPRS1, SLC16A13, CARMIL2, RPGRIP1L, TSPYL1, CAMK2B,
VPS4A, TERF2, ZNF607, TMSB4X, GJC2, RSPRY1, PBX4, FOXO3B, KLHDC3, METTL5, ZNF319, PHF3, CBL, CDC5L, EXOSC6, TCP1, ZNF485, ARL3, PRPH, INTS8, ZNF391, SLC22A5, TSPYL4, SMCR8, PHKA1,
SENP6, SLC2A1, GPATCH2, TIAL1, NSMCE4A, ZNF318, LOC100147773, CLUHP3, ASF1A, PRSS27, BUB3, IFT57, YIPF3, RPS25, DNAH5, ACD, AARS1, PPA2, MICAL2, LRRC41, PEX14, SYNGR3, LTV1, POGLUT2, ZNF451,
PSMD7, GLRX3, MAPK12, CCNC, CCPG1, REPS1, KARS1, EMC8, MYORG, MRPL2, GFOD2, AMN, BTBD8, POLR1C, SHOC2, CCDC163, KCTD17, MEA1, UBE2D2, PSD, PDZD8, TYW2, TRIM8, DNAAF4-CCPG1, SNX19,
AASDHPPT, DDX24, PRKCI, PSME3IP1, BCAS4, MPC2, UBR2, HS6ST1, CIAO2B, NRARP, MYLK-AS1, ARHGAP30, PDSS2, SYNCRIP, FAM24B-CUZD1, RPL7L1, SPG11, SGF29, MRPL14, SRF, KBTBD3, CCDC186, ACBD6, DOP1A, LOC654342,
CRAMP1, DDX46, E2F4, BMAL2, BRD7, EID1, NUTF2, ZNF302, TENT4B, NFATC3, MRPL9, SLC25A38, SSB, POU2F2, ILF2, ABRAXAS2, GLG1, PSMC6, CUL5, SMKR1, PRDX1, ZHX1-C8orf76, NDUFV3, TMEM18, TCTN1,
PDCD2, SERP1, LOC390937, ARCN1, ATMIN, POLR2C, BCLAF1, AKIRIN2, TRAFD1, EFNA3, FCHSD2, CNOT1, ANKRD13B, PCGF6, KLHL26, DDX19A, EXOC3L1, SULT1A2, MBD4, RNASET2, UTP4, ZUP1, ZW10, AMFR, PPP2R5D,
ORC3, PIPOX, SUMO3, BCCIP, C10orf143, LARP1B, CEP104, RPAP2, CFAP20, TTK, RAB40B, VTI1A, FTO, LRP5, MOB4, DNTTIP2, HDGF, POLR3E, WTAP, MIR3936HG, OAZ3, TWSG1, RPP30, ZFP64, RPH3AL,
EEF1AKMT2, HMMR, BTF3L4, KBTBD7, PPP2R1B, CPNE3, ERH, SPATA2L, JTB, ARL2BP, RBIS, ZNF292, STMN3, PORCN, CLSTN3, USP7, FARSB, GRIK1, RHOV, SCAF8, NPDC1, IFT74, HVCN1, TCEA1, DNMBP,
FBXO36, PTPRE, DEDD2, ZNF608, SLC46A3, PHLPP2, LRRC73, USP28, MPHOSPH6, ZSCAN12, DIS3L, NEK7, CSRNP1, SMNDC1, PFDN4, LOC731605, RFWD3, SNHG19, RNF26, ZNF467, CORO1A, C8orf76, CKLF-CMTM1, FGFRL1, CHTOP,
PHGDH, AHCTF1, PPA1, S100A5, RWDD1, ZNF354B, PHAF1, CLIC2, NME7, TERF1, ZBTB46, CKLF, SLF1, SLC2A5, PRDX2, CRYZL1, RPF2, ELP1, ATP5MK, RAET1G, SCFD1, CMIP, ZNF140, TOMM34, ANKRD65,
IFT52, TUBGCP2, PSMA3, SMAP1, RAP1GAP2, RPS5, LOC93622, PPP1R13B, AP1G1, ZXDA, DHX29, DDX10, EI24, BICRAL, WDR59, SLK, AKTIP, MSL3B, EIF2A, CASP8AP2, SDCCAG8, COG8, SPIDR, SAMD12, AXIN1,
DNMBP-AS1, EBNA1BP2, PPIG, FUCA1, NPEPL1, CENPS-CORT, NOB1, C2CD2, SF3B3, PSMA2, KHK, MARCHF9, PEX3, MTO1, ARF1, SLC30A3, FUBP1, ALOXE3, COPS5, FBXW4, CRYBG2, GLIS2, ASCC3, PURB, CAMK1D,
TIMM8B, TMEM70, PRELID3B, GPT2, ARHGAP44, KIAA0825, GOLM2, KLHDC9, UBE2I, GOPC, PLXNA3, BCAT2, GRK6, OSBP2, ZNF32, HEATR3, CCDC192, DNAJC27-AS1, DCXR, AIG1, METTL26, NLRP1, ST6GALNAC4, NIPAL3, GNAZ,
LOC100288846, WNT3, ODC1, PGM3, EMC9, TPRKB, VTA1, TSPAN18, ZNF48, FAM120B, DCAF13, BTRC, PTS, PSMB1, KDELR1, GID8, TBPL1, TUBA4A, TEX19, HMGN1, MRPL18, FLJ32255, ERMARD, AHI1, HMGA1P8,
C2orf81, PPP5D1P, PRMT5, SCNM1, MEAK7, BAD, NGDN, NFATC4, MIR2110, ZNF251, UBB, GFER, ASNS, CENPS, COX4I1, WWOX, PRCC, FAM204A, TNFAIP8L2-SCNM1, MIA2, SF3A2, C6orf120, DEDD, MAP2K4, PRDM12,
SNX14, NFXL1, RUFY1, VEZT, PABPC1, VIPR1, RSPH3, NKAPD1, EIF2S2, VWA5A, HSP90AB1, DISP2, DNAJA3, PLK1, SPAG1, SLC6A9, RBM34, TAF5, PRH1, DDX6, HPCA, TAB2, WDR18, TRANK1, PRMT5-AS1,
CSNK1A1, TSNAXIP1, SLC18A2, PDP2, RBM27, GATA2, RBM7, HERPUD1, CWF19L1, R3HDM1, PPIL4, KAZALD1, HDAC2, DNAJA2, AGO3, STX1B, PKP2, IL20RB, CGREF1, DHX38, KDM4C, UIMC1, NOSIP, NOLC1, HECTD1,
LBR, DLG3, RASA4B, PRKD2, PSMD4, SAMD1, PDCD5, HNRNPC, SMPDL3B, SLC1A5, ARMC1, NUP133, STX16-NPEPL1, TUBA8, PPP2R2D, RAP1A, CFDP1, C21orf58, RPL18, RAPGEF4, CEP57L1, SLC9B2, PAOX, SF3B5, ZSCAN32,
CCDC24, NMU, LOC646999, G2E3, SLC20A2, NUDT21, TRIP11
